Relations of Homo sapiens NFKBIB in MSigDB transcription factor motif sets, through Pathway Commons

NFKBIB has its expression controlled by ELK1; RELA; SP1.